# Neuropeptides (NPPH)

Organism: Drosophila melanogaster
Source: FlyBase gene groups

Members (50):
Akh, amn, AstA, AstC, AstCC, Burs, Capa, CCAP, CCHa1, CCHa2, CNMa, Crz, Dh31, Dh44, Dsk, Eh, ETH, FMRFa, Gpa2, Gpb5, Hug, Ilp1, Ilp2, Ilp3, Ilp4,
Ilp5, Ilp6, Ilp7, Ilp8, ITP, Lk, Mip, Ms, natalisin, NPF, Nplp1, Nplp2, Nplp3, Nplp4, Orcokinin, Pburs, Pdf, Proc, Ptth, RYa, SIFa, sNPF, SP, Tk, Trissin

Identifier: FBgg0000179
Parent terms: subgroup of Receptor ligands (RLIG)
